Relations of Homo sapiens KCTD15 in MSigDB transcription factor motif sets, through Pathway Commons

KCTD15 has its expression controlled by ALX1; AR; CBFA2T2; CBFA2T3; CDC5L; CDX2; DDIT3; FOXA1; FOXA2; FOXD3; FOXF2; FOXI1; FOXJ1; FOXJ2; FOXL1; HIF1A; HMGA1; LEF1; LHX3; MAF; MAX; MYC; MYOG; NHLH1; NKX2-1.
KCTD15 has its expression controlled by NR1H4; NR3C1; ONECUT1; PBX1; PITX2; POU3F1; POU3F2; POU6F1; PRRX2; PTF1A; RORA; RUNX1; RUNX2; SMAD3; SMAD4; SP1; SRF; TAL1; TBP; TCF3; TCF4; TFCP2; TRAF4; VSX1; ZBTB14.
KCTD15 has its expression controlled by ZHX2.